Virus MINT Protein-Viral Protein Interactions
Organism: Homo sapiens
Source: Harmonizome
Interactions between viral and human proteins manually curated from literature

## P69728
viral protein derived from Human immunodeficiency virus type 1 (isolate 12) (Virus MINT)
Genes: VDAC1

## P10215
viral protein derived from Human herpesvirus 1 (strain 17) (Virus MINT)
Genes: LMNA

## P04491
viral protein derived from Human adenovirus 12 (Virus MINT)
Genes: DAXX

## P06789
viral protein derived from Human papillomavirus type 18 (Virus MINT)
Genes: SMARCB1

## P03200
viral protein derived from Epstein-Barr virus (strain B95-8) (Virus MINT)
Genes: HOMER3

## P17386
viral protein derived from Human papillomavirus type 31 (Virus MINT)
Genes: DLG1, FBLN1, MAGI1, RCN2, TP53, UBE3A

## P03496
viral protein derived from Influenza A virus (strain A/Puerto Rico/8/34 H1N1) (Virus MINT)
Genes: PIK3R2

## P03255-1
viral protein derived from Human adenovirus 5 (Virus MINT)
Genes: EP300, PSMC3, PSMC5, RAN, RB1, STAT1

## P03244
viral protein derived from Human adenovirus 2 (Virus MINT)
Genes: DAXX, TP53

## P24356
viral protein derived from Vaccinia virus (strain Western Reserve / WR) (Virus MINT)
Genes: BAK1

## P06929
viral protein derived from Human papillomavirus type 1a (Virus MINT)
Genes: GPS2, XRCC1

## P07242
viral protein derived from Vaccinia virus (strain Western Reserve / WR) (Virus MINT)
Genes: HNRNPA2B1

## P13285
viral protein derived from Epstein-Barr virus (strain B95-8) (Virus MINT)
Genes: ITCH, LGALS3BP

## P88961
viral protein derived from Human herpesvirus 8 (Virus MINT)
Genes: IKBKG, TRAF2

## P04014
viral protein derived from Human papillomavirus type 11 (Virus MINT)
Genes: H1-0, PIAS1, PIAS2, POLA1, SMARCB1, SUMO1

## P69700
viral protein derived from Human immunodeficiency virus type 1 (isolate HXB3) (Virus MINT)
Genes: BTRC, CD4

## P03208
viral protein derived from Epstein-Barr virus (strain B95-8) (Virus MINT)
Genes: GRN, HOMER3, LMNB1, SLIT2, VWF

## P06933
viral protein derived from Bovine papillomavirus type 1 (Virus MINT)
Genes: UBE3A

## P13288
viral protein derived from Epstein-Barr virus (strain B95-8) (Virus MINT)
Genes: IQGAP2

## P03121
viral protein derived from Cottontail rabbit papillomavirus (strain Kansas) (Virus MINT)
Genes: BRD4

## P03081
viral protein derived from Simian virus 40 (Virus MINT)
Genes: PPP2CA, PPP2R1A, PPP2R1B, TOP1

## P03254
viral protein derived from Human adenovirus 2 (Virus MINT)
Genes: RAN, TBP

## P36741
viral protein derived from Human papillomavirus type 45 (Virus MINT)
Genes: TNPO1

## P03072
viral protein derived from JC polyomavirus (Virus MINT)
Genes: PURA

## P36313
viral protein derived from Human herpesvirus 1 (strain 17) (Virus MINT)
Genes: PPP1CA

## P03219
viral protein derived from Epstein-Barr virus (strain B95-8) (Virus MINT)
Genes: ARMCX5-GPRASP2, ENOX2, GPRASP1, TSC22D4

## P03243
viral protein derived from Human adenovirus 5 (Virus MINT)
Genes: DAXX

## P20505
viral protein derived from Vaccinia virus (strain Copenhagen) (Virus MINT)
Genes: JUN, MAP2K7, MAPK8IP1

## P06928
viral protein derived from Bovine papillomavirus type 1 (Virus MINT)
Genes: ATP6V0C, PDGFRB

## P04012
viral protein derived from Human papillomavirus type 11 (Virus MINT)
Genes: IPO5, KPNA2, TNPO1

